Gene set: thylakoid
Species: Homo sapiens
Database: Harmonizome dataset COMPARTMENTS Text-mining Protein Localization Evidence Scores
Description: A membranous cellular structure that bears the photosynthetic pigments in plants, algae, and cyanobacteria. In cyanobacteria thylakoids are of various shapes and are attached to, or continuous with, the plasma membrane. In eukaryotes they are flattened, membrane-bounded disk-like structures located in the chloroplasts; in the chloroplasts of higher plants the thylakoids form dense stacks called grana. Isolated thylakoid preparations can carry out photosynthetic electron transport and the associated phosphorylation. (Gene Ontology, GO_0009579)
Set type: cellular component
Association: protein-cellular component associations from automated text-mining of biomedical literature
Measurement: association by text-mining

Genes (289):
ARPP21, BFSP2, SPX, CYP26A1, DECR1, YME1L1, MGAM, TSPO, SAMHD1, GPR152, SH3TC2, FES, FDXR, SOD2, CLEC3A, CLEC2B, CLEC10A, CAT, UQCRFS1, TXN, SMAD4, ATP5PO, PLOD1, DNAH8, CPA1,
NME1-NME2, GSR, BPHL, NME2, LGALS3BP, CPA2, FBP1, PCK2, PCK1, CDSN, MED4, UNK, MDH1, MDH2, PPOX, ATP5F1E, CLPP, CLPS, NOL9, ITGA2, ATP12A, EFS, ATP4A, GLUL, BLID,
SNRNP40, NETO2, YJU2B, SRP54, DNPH1, SRI, AIP, FECH, F2, PAF1, HPD, GAPDH, CELSR3, RUNX1T1, DHX9, HSPD1, FKBP2, PTGDR, PSCA, TKT, PC, SPMAP2, CELA2A, LRRC25, PERP,
PDSS1, RPE, HTRA1, BLVRB, TRO, CRYZ, KRT86, TGM1, GUSB, LAP3, ALB, PPP1R14A, GMPPB, PRDX5, HAO1, HAO2, TP53INP1, RHO, PGP, WBP1L, TAS1R1, ANGPTL6, MANEAL, ALDH18A1, NOC2L,
PSD4, PXT1, AURKAIP1, CACNB4, CARS1, TSKU, RABGGTB, NPDC1, RPIA, FDX1, SFTPA1, XPNPEP1, PAPSS1, ZNF197, TPI1, INF2, PNLIP, ATP11A, CAPNS1, ZBTB48, LYZ, IL4I1, CARS2, HSPA4, COG8,
PSD3, ACKR5, CLPB, G6PD, COQ6, AVPR2, TNFRSF11A, VKORC1, ADAMTS2, CFH, CDIPT, PPA1, RNH1, NADK, PPCS, CDS2, SCARA3, TAB1, POGK, CDIP1, MCM8, MON1A, KLHL27, PLA2G1B, MOSPD3,
FDPS, NFU1, DHRS2, OR2AG1, CGA, PNPT1, PRRC2A, STOM, PSG1, APEH, DDX5, CMAS, PPP1R8, SRA1, NNT, CA2, HSP90AA1, CALM3, CALM2, CALM1, NCR3, CSN2, GPANK1, SCNN1A, MN1,
SLC25A3, CAMTA1, RBBP9, SMPX, GGPS1, ATP5PF, SPTA1, LPO, ME1, OVGP1, GLDC, EIF5A, C3orf18, SLC35B2, NDUFA1, CCDC62, TCEA2, RPS19, HSPB8, RPS2, CTU1, AP2B1, GNAL, RPL22, CLCN2,
PGK1, PRSS30P, PECR, JTB, RNASEH2A, MIDN, SHMT1, MB, RPS18P12, FTL, DYNLL1, PATZ1, ADRA1D, FTH1, PIF1, ATP5F1B, RBSN, RNF19B, SCNN1B, RPS18, GPX5, ARHGEF19, KCNK1, ALLC, TYRL,
IDH2, CA1, CALU, NDUFA13, ME3, PIN1, FPGT, MYB, ASL, C1orf167, HLA-DRB5, APC2, STK16, NVL, FLT1, LARS2, PRAC1, PRPF40B, IGHG1, TBX15, PGAP3, SKIC2, MSRA, RHOA, PLCE1,
LRP10, PDCL2, IMPACT, FCGR3B, GPX4, CPEB1, PFKL, HOXC6, KMT2A, DRAP1, PNKD, GPX1, ALDOC, FBP2, LRRC4C, RNF6, PDCL3, FBLIM1, CNDP2, SIX2, CFAP410, NCF4, ZNF79, SLC26A6, CPLX1,
ADH1A, ATP5IF1, LHB, NFYB, CHL1, SCX, NFYA, MSH2, SLC27A1, NBPF10, PYGB, PYGL, TES, PYGM
